Organism: Homo sapiens
Source: Enrichr library HuBMAP ASCTplusB augmented 2022
Set type: marker genes of a cell type
Resource: https://hubmapconsortium.github.io/ccf-asct-reporter/

Genes (101):
PPDPFL RPL7P39 IGFALS SLCO1C1 CHRNA3 TFAMP2 SLC6A13 HCRTR2 SLC22A8 RP11-807H22.5 PLA2G5 GCNT1P2 USP17L15 MLC1 AF165138.7 AC078899.3 SERINC4 RGR C14orf180 AADACL4 RBP3 RP11-586K12.13 SLC4A10 CNGB3 ADAD2
GSTA8P GAMTP2 RP11-301G23.1 MYH13 ECRG4 ATP2B2 OTX2 RRH LRIT3 SLC22A24 SAR1AP3 GUCA1C GFAP CLEC2L SLCO1B3 FRMPD4 GS1-594A7.5 PCARE RBM46 TMEM72 TRIM49B RP11-598O12.1 MUC5AC C5orf67 GUCY2D
SLC16A12 CHRNA4 SFRP5 MFRP AC009238.7 GNAT1 SERPINE3 RP11-513D4.1 KCNH5 DCDC2C WIF1 BSPH1 AC009237.17 MTCO1P9 ATP1A3 DDX39AP1 RP11-672F9.1 TTR ERMN LRIT1 SLC22A6 GSX2 CTD-3233P19.8 RGS9BP VN1R93P
RS1 WFIKKN2 SLC7A10 MIOXP1 TMEM235 AC114755.7 SLC4A5 COL20A1 FSCN1P1 RLBP1 KRT71 OR5A1 SLC39A12 PRSS33 CNBD1 ATP2B3 LRFN2 MMD2 RHO OPN1LW TRDN CSPG5 RPE65 NYX GNGT1
BCO1

Gene set: Retinal Rod cell - Eye
